PD183375
Homo sapiens, Probes & Drugs

Targets (6):
- CHRNA4 (cholinergic receptor nicotinic alpha 4 subunit): biochemical pActivity 5.38
- CHRNA7 (cholinergic receptor nicotinic alpha 7 subunit): biochemical pActivity 5.77
- CHRNB2 (cholinergic receptor nicotinic beta 2 subunit): biochemical pActivity 5.38
- SLC18A2 (solute carrier family 18 member A2): biochemical pActivity 5.29
- SLC6A3 (solute carrier family 6 member 3): biochemical pActivity 6.72
- SLC6A4 (solute carrier family 6 member 4): biochemical pActivity 6.72
